Organism: Mus musculus
Source: Gene Ontology annotations
Aspect: cellular component
Further genes annotated only to more specific terms: 408
Evidence codes: IBA biological aspect of ancestor; IDA direct assay; IEA electronic annotation; IGI genetic interaction; ISO sequence orthology; ISS sequence or structural similarity

Genes annotated directly (17):
- Apc (APC, WNT signaling pathway regulator): located in, IDA PMID:16621792
- Aqp4 (aquaporin 4): located in, ISO
- Asap1 (ArfGAP with SH3 domain, ankyrin repeat and PH domain1): located in, IDA PMID:16431365
- Atp1b2 (ATPase, Na+/K+ transporting, beta 2 polypeptide): located in, IDA (part of astrocyte; part of brain) PMID:28373281
- Ctnnb1 (catenin beta 1): located in, IDA PMID:16621792
- Cubn (cubilin): located in, IEA
- Dlg1 (discs large MAGUK scaffold protein 1): located in, IDA PMID:16621792
- Dmtn (dematin actin binding protein): located in, IDA PMID:18505823
- Entpd2 (ectonucleoside triphosphate diphosphohydrolase 2): located in, ISO
- Fscn1 (fascin actin-bundling protein 1): is active in, IBA | located in, ISS; IEA; ISO
- Fscn3 (fascin actin-bundling protein 3): is active in, IBA
- Kirrel1 (kirre like nephrin family adhesion molecule 1): located in, ISO; IEA
- Mapre1 (microtubule-associated protein, RP/EB family, member 1): located in, IDA PMID:16621792
- Ndrg4 (N-myc downstream regulated gene 4): located in, IDA (part of epicardium) PMID:24048452
- P2ry12 (purinergic receptor P2Y, G-protein coupled 12): located in, IGI with Cx3cr1 (part of microglial cell; part of visual cortex) PMID:26948129
- Popdc1 (popeye domain cAMP effector 1): located in, IDA (part of epicardium) PMID:24048452
- Rab35 (RAB35, member RAS oncogene family): located in, IEA; ISO

GO term: cell projection membrane
The portion of the plasma membrane surrounding a plasma membrane bounded cell surface projection.
Identifier: GO:0031253
Parent terms: is a plasma membrane region; part of plasma membrane bounded cell projection
Child terms with annotated genes: lamellipodium membrane (25); uropod membrane (2); pseudopodium membrane (1); brush border membrane (85); filopodium membrane (20); microvillus membrane (35); ruffle membrane (103); neuron projection membrane (87); muscle cell projection membrane (3); ciliary membrane (92)
